Supernumerary Tooth
Homo sapiens, Rat Genome Database disease ontology annotations

An extra tooth, erupted or unerupted, resembling or unlike the other teeth in the group to which it belongs. Its presence may cause malposition of adjacent teeth or prevent their eruption.

Identifier: DOID:9007917
Synonyms: Fourth Molar; Fourth Molars; Supernumerary Teeth
Parent terms: is a Tooth Abnormalities
Evidence codes: IAGP association of genotype and phenotype

Genes annotated directly (8):
- ACTB (actin beta): IAGP from ClinVar PMID:25741868
- CHD2 (chromodomain helicase DNA binding protein 2): IAGP from ClinVar PMID:28492532
- DENND5B (DENN domain containing 5B): IAGP from ClinVar PMID:25741868
- KMT5B (lysine methyltransferase 5B): IAGP from ClinVar
- LEMD2 (LEM domain nuclear envelope protein 2): IAGP from ClinVar PMID:25741868
- OFD1 (OFD1 centriole and centriolar satellite protein): IAGP from ClinVar PMID:25741868
- RUNX2 (RUNX family transcription factor 2): IAGP from ClinVar PMID:10545612
- ZBTB20 (zinc finger and BTB domain containing 20): IAGP from ClinVar PMID:25741868
